Organism: Homo sapiens
Source: ChEA3 tissue library, urinary
Content: genes co-expressed with the factor in samples of this tissue

Co-expressed genes (300):
MARK2, NBEAL2, MYO18A, CHD3, CDC42BPG, RREB1, MINK1, MLLT6, RERE, CMIP, HLA-V, TBL1Y, ZBTB7B, EVPL, GABRA3, CDK13, EPN3, ZMIZ1, VPS13D, RP1-4G17.5, TRERF1, PPIP5K1, TRPM4, FBXL17, RARG,
TMPRSS13, TOM1L2, ZBTB7A, PAK6, PLCD1, NOS1AP, CELSR2, AGGF1P8, KMT2D, TMEM79, ARHGEF10L, RP11-452D2.2, CPEB3, WWP2, SERPINH1P1, LRATD1, SACK1C, TSC22D2, EHF, DAB2IP, TCF20, PLEKHA7, NHSL3, TMCO4, GNAI2P1,
ZBTB7C, ARHGEF11, RP11-39C10.1, KIF16B, FHIP1A, RP11-293A21.2, ZBTB42, H3-4, TRAPPC9, MYO5B, PTPN20, ESRP2, TMCO5B, TMEM184A, RAPGEFL1, RP11-416L21.2, SYT17, JUP, RP11-615I2.3, ERBB3, CLEC16A, HIPK1, PKMP2, PITPNM3, NOTCH3,
DGKA, BRD1, ARID1A, RNF19BPY, MPP7, FNDC9, CTD-2313D3.1, RNF103-CHMP3, LST1, AF131215.1, PPP1R13B, ADCY9, ACTBP11, SAMD12, CUL9, SRGAP3, MTHFD1P1, RP11-77P16.1, RPL10L, CTC-512J14.7, TNRC6B, SETD1B, AC024560.3, IQSEC1, EPB41L1,
WNK1, EPHB3, TMED10P1, MACC1, RBBP8NL, ALDOAP1, ZXDC, RP11-307I14.2, PLXNB1, ARID1B, RP11-618P17.4, RP11-96C23.12, HR, LRBA, RP11-815J4.5, RP11-109P14.8, MYH14, CD300E, RP11-388B24.4, TMEM238, IQSEC2, TUBG1P, CREBBP, CCDC9, MADD,
ITPR1, RP11-32B5.1, BTBD10P1, RPS4XP6, DUOX1, FAM120C, PLEKHH3, AC109631.1, LETM1P2, PSAPL1, RP11-989E6.13, FRG1, RP11-241F15.9, RPL18P13, AC018442.1, CEBPA, PRR13P4, CAP1P2, C9orf152, RP4-803A2.1, POTEKP, PUM2, RP11-296A18.5, WASF4P, TMEM229B,
RPL4P4, SDC4P, NDUFB5P1, DEPDC5, RPL23AP66, RP11-334L9.1, TRAK1, TREML2, PROS2P, PRKAR1AP1, TET3, RP1-130L23.1, PDIA3P1, RP11-204K16.1, HS6ST1P1, PTP4A1P2, PSMA6P1, HERC1, AL138479.3, RP11-351I24.3, KRT8P24, SMARCA2, RP11-30M20.1, SRCIN1, CYP4F12,
RP3-486I3.4, PTBP1P, GPR21, ATP5MC1P6, RIN2, RPL7P11, RPS15AP25, RP11-641A6.5, SH3GL1P2, BRAFP1, KLLN, SBF1P1, FOXQ1, ACTR3P3, SIPA1L3, CLIC1P1, NUDT4B, NUDT4P2, RP11-389O22.4, CACNG2, PTMAP2, ATP5MC2P1, RP11-23F23.3, PKMP1, RPSAP28,
ALDOAP2, HSP90B2P, RP3-393P12.1, SIAE, RP11-215P8.1, LA16C-3G11.7, CDV3P1, LGMNP1, RAP1BP1, RGS6, PRODH, RP11-567G24.1, CHCHD4P4, RPS8P3, ABCF2P1, UROC1, CTA-714B7.4, GAPDHP63, TUBBP8, ARF1P2, H4C12, RPSAP31, B3GNT2P1, SRRM4, CNN2P10,
R3HDM2P2, CTD-2179L22.1, HSP90AB3P, AC108039.1, CHRNA2, RP11-350J20.9, RP11-572M11.2, RP11-92C4.4, DNAJB1P1, RP11-12A20.7, RP3-432I18.1, HSPA9P1, GRK6P1, TRIM34, RPS4XP17, RP11-400K9.2, THAP12P9, PLEKHA6, RP11-1217F2.1, RP4-570O12.2, FABP3P2, AC136616.1, EIF5P1, RP1-179P9.3, UBBP3,
DYNLL1P3, TRPS1, SMG6, RP11-438L7.3, TUBB8, TMIE, AC017079.3, OR7E59P, SOCS5P5, SYTL1, AC005795.1, AC068137.13, RP1-146I3.1, PAX4, RP11-249C24.12, STK24P1, RP11-538P18.1, RP11-548K12.2, RP11-430C1.2, RP5-934G17.6, MTND5P10, EEF1B2P2, ACTG1P21, EEF1A1P10, RANP3,
RP11-672L10.5, BMPR1AP1, RP3-406A7.3, PTMAP8, ANP32BP3, PTGES3P1, NPM1P43, NCOR2, PLEKHG3, RANP4, TECRP2, CALM2P3, RP11-471J7.1, YWHAQP7, KCNJ5, AC111200.7, RPL29P24, RP11-157J24.1, HNRNPH1P2, KRT8P10, RP11-1109M24.13, PKP4P1, NPM1P49, RP11-666O2.5, CACNG3

Transcription factor: CASZ1 (castor zinc finger 1)
